import into nucleus
Mus musculus, miEAA, miRPathDB GO Biological process mature

microRNAs (12):
mmu-miR-135a-5p, mmu-miR-135b-5p, mmu-miR-23a-3p, mmu-miR-23b-3p, mmu-miR-34a-5p, mmu-miR-34c-5p, mmu-miR-449a-5p, mmu-miR-449b, mmu-miR-449c-5p, mmu-miR-511-5p, mmu-miR-532-5p, mmu-miR-582-5p
